Nicotiana attenuata: curated Gene Ontology annotations
Source: UniProt-GOA
Evidence codes: EXP inferred from experiment; IDA direct assay; IEP expression pattern; RCA reviewed computational analysis; TAS traceable author statement

chloroplast (cellular component, GO:0009507)
- Lox3 (Lipoxygenase): located in, RCA PMID:17005920
- Lox2 (Lipoxygenase): located in, RCA PMID:17005920

green leaf volatile biosynthetic process (biological process, GO:0010597)
- Lox2: involved in, TAS PMID:17005920

jasmonic acid biosynthetic process (biological process, GO:0009695)
- Lox3: involved in, TAS PMID:17005920

response to insect (biological process, GO:0009625)
- PMT1 (Putrescine N-methyltransferase 1): involved in, IEP PMID:11299398
- PMT2 (Putrescine N-methyltransferase 2): involved in, IEP PMID:11299398

response to jasmonic acid (biological process, GO:0009753)
- PMT1: involved in, IEP PMID:11299398
- PMT2: involved in, IEP PMID:11299398

response to wounding (biological process, GO:0009611)
- PMT1: involved in, IEP PMID:11299398
- PMT2: involved in, IEP PMID:11299398

jasmonoyl-L-amino acid ligase activity (molecular function, GO:0080123)
- JAR4 (Jasmonoyl--L-amino acid synthetase JAR4): enables, IDA PMID:17273867; enables, EXP PMID:17085687
- JAR6 (Jasmonoyl--L-amino acid synthetase JAR6): enables, IDA PMID:17273867

threonine deaminase activity (molecular function, GO:0004794)
- TD (Threonine dehydratase): enables, IDA PMID:17085687
